pyruvate metabolic process
Homo sapiens, Harmonizome dataset GO Biological Process Annotations 2025

The chemical reactions and pathways involving pyruvate, 2-oxopropanoate. (Gene Ontology, GO_0006090)

Link: http://amigo.geneontology.org/amigo/term/GO:0006090
Set type: biological process
Association: gene-biological process associations from curated gene annotations
Measurement: association by literature curation

Genes (49):
ALDOB ALDOC DLAT ENO1 ENO2 ENO3 ENO4 GAPDH GAPDHS GNPDA1 HKDC1 HOGA1 HOOK2 HOOK3 LDHA LDHAL6A LDHAL6B LDHB LDHC LDHD LOC112694756 MAP4K2 PCDHB11 PCDHB16 PCDHGA5
PCK1 PCK2 PDHA1 PDHA2 PDHB PDHX PFKFB1 PFKFB2 PFKL PFKM PGAM2 PGAM4 PGK1 PGK2 PGM1 PKLR PKM PROC SBDS SRR TAC4 TPI1 UCP2 VDAC1
